Organism: Homo sapiens
Source: Harmonizome dataset GO Molecular Function Annotations 2015
Set type: molecular function

Genes (8):
- MTPAP (mitochondrial poly(A) polymerase)
- PAPOLA (poly(A) polymerase alpha)
- PAPOLB (poly(A) polymerase beta)
- PAPOLG (poly(A) polymerase gamma)
- TENT2 (terminal nucleotidyltransferase 2)
- TENT4A (terminal nucleotidyltransferase 4A)
- TENT4B (terminal nucleotidyltransferase 4B)
- TUT1 (terminal uridylyl transferase 1, U6 snRNA-specific)

Gene list: polynucleotide adenylyltransferase activity
Catalysis of the template-independent extension of the 3'- end of an RNA or DNA strand by addition of one adenosine molecule at a time. Cannot initiate a chain 'de novo'. The primer, depending on the source of the enzyme, may be an RNA or DNA fragment, or oligo(A) bearing a 3'-OH terminal group. (Gene Ontology, GO_0004652)
Link: http://amigo.geneontology.org/amigo/term/GO:0004652
